microRNA set: positive regulation of keratinocyte migration (GO:0051549)
Species: Mus musculus
Database: miEAA, GO Annotations indirect mature

microRNAs (57):
- mmu-miR-30b-5p
- mmu-miR-126a-3p
- mmu-miR-370-3p
- mmu-miR-320-3p
- mmu-miR-882
- mmu-miR-155-5p
- mmu-miR-384-5p
- mmu-miR-466a-5p
- mmu-miR-669f-3p
- mmu-miR-1187
- mmu-miR-185-5p
- mmu-miR-297a-5p
- mmu-miR-466e-5p
- mmu-miR-30e-5p
- mmu-miR-466k
- mmu-miR-539-5p
- mmu-miR-466i-5p
- mmu-miR-344d-3p
- mmu-miR-20a-5p
- mmu-miR-338-5p
- mmu-miR-99b-5p
- mmu-miR-125b-2-3p
- mmu-miR-1943-5p
- mmu-miR-599
- mmu-miR-1894-3p
- mmu-miR-1970
- mmu-miR-132-3p
- mmu-miR-21a-5p
- mmu-miR-666-3p
- mmu-miR-15a-5p
- mmu-miR-212-3p
- mmu-miR-467f
- mmu-miR-466p-5p
- mmu-miR-297c-5p
- mmu-miR-511-3p
- mmu-miR-466l-5p
- mmu-miR-340-5p
- mmu-miR-17-5p
- mmu-miR-297b-5p
- mmu-miR-875-3p
- mmu-miR-466f-3p
- mmu-miR-3473a
- mmu-miR-344e-3p
- mmu-miR-30a-5p
- mmu-miR-466d-5p
- mmu-miR-30c-5p
- mmu-miR-24-3p
- mmu-miR-188-5p
- mmu-miR-410-3p
- mmu-miR-1198-5p
- mmu-miR-706
- mmu-miR-3470b
- mmu-miR-181a-5p
- mmu-miR-224-5p
- mmu-miR-31-5p
- mmu-miR-204-5p
- mmu-miR-30d-5p
